Set: Toll/interleukin-1 receptor homology (TIR) domain
Species: Homo sapiens
Database: Harmonizome dataset InterPro Predicted Protein Domain Annotations
Link: https://www.ebi.ac.uk/interpro/entry/IPR000157
Set type: protein domain
Association: protein-protein domain associations by sequence similarity to domain signatures
Measurement: association by computational motif search

Genes (25):
IL17RD IL18R1 IL18RAP IL1R1 IL1RAP IL1RAPL1 IL1RAPL2 IL33R IL36R MYD88 SARM1 SIGIRR TICAM1 TIRAP TLR1 TLR10 TLR2 TLR3 TLR4 TLR5 TLR6 TLR7 TLR8 TLR9 TMED7-TICAM2
